# mitochondrial alpha-ketoglutarate transmembrane transport

Organism: Canis lupus familiaris
Source: Gene Ontology annotations
Aspect: biological process
Evidence codes: IEA electronic annotation

The process in which alpha-ketoglutarate is transported across a mitochondrial membrane, into or out of the mitochondrion.

Genes annotated directly (1):
- SLC25A21 (solute carrier family 25 member 21): involved in, IEA

Identifier: GO:1990550
Synonyms: mitochondrial 2-oxoglutarate transmembrane transport
Parent terms: is a alpha-ketoglutarate transport; is a carboxylic acid transmembrane transport
